Organism: Homo sapiens
Source: ChEA3 tissue library, osteoblast
Content: genes co-expressed with the factor in samples of this tissue

Co-expressed genes (300):
ZBTB41, TAOK1, USP34, FRS2, MYO9A, ZYG11B, BRD10, DMXL1, ZMYM4, INO80D, MED13, PTAR1, FER, TNKS, MKLN1, HECTD1, BRAF, ANKRD12, ZXDB, TDRD3, KMT2C, DENND4C, UBE3A, SETX, ASH1L,
SNX13, ATG2B, RLIM, MAP3K2, CEP350, DENND1B, ZNF292, RO60, CHIC1, XRN1, USP9X, ZNF708, SPOPL, BRWD1, UBE4A, ARFGEF1, AKAP9, ERCC6L2, REST, CRYBG3, ZFYVE9, TTC3, PHC3, RP11-113D6.10, MIB1,
BNIP2, ATL3, LCA5, LNPEP, TENT2, CASD1, HOOK3, ARID2, USP24, ZNF800, TRAPPC8, RAP2A, SHPRH, CEP85L, VCPIP1, DDX6, ZNF638, ATMIN, ANKIB1, ELK4, MON2, DNAJC13, RANBP2, FBXL4, RLF,
MORC3, HAPSTR1, ZNF441, BLTP1, SBNO1, ANKRD26, ZC3H11A, ZNF518A, ZSCAN20, RUFY2, ZBTB11, NHLRC2, WASHC4, WDFY3, DDHD1, NCOA2, ZNF780B, GPATCH2L, SKIC3, ZBTB37, RBM12B, ACAP2, PHF20L1, ZBTB1, SLC30A7,
HCFC2, ARHGAP12, SOCS6, SLC39A9, GAPVD1, PDS5A, TRIM33, STRN, AKAP11, KDM5A, CASK, BAG5, PYGO1, ATF2, USF3, CHD9, UBR5, KCNIP4, CSNK1G3, DOP1A, S100PBP, MIER1, RIMKLBP2, RAB3GAP2, TRIM13,
DMXL2, SMG1, NOTCH2, CPLANE1, LMBR1, TET2, POLK, ARB2A, SMAD5, BLTP3B, LRBA, THUMPD1, TRAPPC11, RBMS3, VPS13D, SPG11, BTBD7, ZC2HC1A, TMTC3, NUFIP2, LCOR, TRIP11, UBR2, NBAS, RALGAPA1,
HYCC2, ZFP30, WDR7, BIRC6, IFT70A, ANGEL2, SCAMP1, ZNF573, ZNF91, HEATR5B, CFAP97, ZNF570, CAMK2D, ZNF624, ASB7, ARIH1, KIF27, PDZD8, APPL1, RELCH, FNDC3B, TOGARAM1, ZNF252P, NF1, ZNF354C,
OSBPL8, EEA1, VPS50, ZNF623, SATB2, TMX2P1, ZXDA, RB1CC1, PIKFYVE, PTPN14, ZZZ3, ANKRD36, DENND4A, FRYL, PIK3C2A, ZBED6, CUL5, LINS1, ZNF644, ZNF12, MAN1A2, MICU3, HMBOX1, ALMS1, BPTF,
TPP2, SLC30A9, USP45, CAND1, ATAD2B, ZMYM2, TECRL, KDM4C, GTF2A1, JMJD1C, ZNF652, TMEM106B, VPS13B, KIDINS220, LTN1, ARHGAP32, FBXO25, RP11-792A8.3, SOS2, FBXO28, ATP7A, EXOC5, SMARCAD1, N4BP2, PPM1A,
CAMSAP2, PCNX1, UBR3, AFF4, COP1, MGA, CSNK1A1, STAM2, LRRC58, PTPN4, ZNF615, ZNF236, DST, AGGF1, CMTR2, RSBN1, IQGAP1, KCTD18, STT3B, TBC1D23, PIK3CA, ZNF81, DCUN1D4, RAPGEF2, FAT1,
BMPR1A, RSPRY1, SCAF11, ZNF776, ATM, SCYL3, TNKS2, PAFAH1B2, SEC31A, MYO1E, FBXL3, CACUL1, SNX30, PLEKHM3, TMED10, ZNF417, CPNE3, SYNE1, KRIT1, BACH1, TBC1D5, ZNF221, CSDE1, ZSCAN23, RP11-484L7.2,
ZNF484, TRPM7, GCSAML, RP11-274B21.1, CHMP1B2P, IBTK, GPATCH2, EPC2, ZDHHC20, SETD7, ZNF782, UFL1, SNX14, RC3H1, HIPK3, ADGB, RNF139, UBN2, ZNF407, KMT2E, KLF12, EXOC8, MBD5, SPIN1, ZMYM1

Transcription factor: ZNF148 (zinc finger protein 148)
